Organism: Homo sapiens
Source: Enrichr library Rare Diseases AutoRIF Gene Lists
Set type: genes associated with a disease
Resource: https://amp.pharm.mssm.edu/geneshot/

Genes (55):
ABO, ACE, ADO, ANG, ARC, ASL, BAD, C5, CAMTA1, CAST, CD163, CD1A, CD2, CD34, CD4, CD5, CD68, CD79A, CD99, CDKN1A, CEACAM5, EFS, EPC1, EPCAM, ERG,
F8, FGF2, FLT4, GAN, HIF1A, IL2, INA, INHA, KDR, LAT, LYVE1, MAML2, MCAT, MKI67, MYC, NF1, NODAL, OAT, OSCAR, PHC2, PRKDC, PTBP1, REN, RHO, SRI,
STS, THEMIS, VEGFC, VWF, XPC

Set: Angiosarcoma of the scalp
